Organism: Danio rerio
Source: ZFIN single-gene phenotypes, by affected structure or process
Aspect: biological process

Genes whose perturbation gives this phenotype (1):
- mcu (mitochondrial calcium uniporter): (disrupted) mcu<la2434/la2434> ZDB-PUB-210112-3

Phenotype: regulation of heart rate by cardiac conduction
A cardiac conduction process that modulates the frequency or rate of heart contraction.
Identifier: GO:0086091
Parent terms: is a regulation of heart rate; is a cardiac conduction
